Disease: Cockayne syndrome A
Species: Caenorhabditis elegans
Database: Alliance of Genome Resources disease annotations
Description: A Cockayne syndrome that has material basis in homozygous or compound heterozygous mutation in the gene encoding the group 8 excision repair cross-complementing protein on chromosome 5q11.
Identifier: DOID:0080907
Synonyms: Cockayne syndrome, classical; Cockayne syndrome type 1; Cockayne syndrome type A; CSA; group A Cockayne syndrome; Type I Cockayne Syndrome
Parent terms: is a Cockayne syndrome
Evidence codes: IEA electronic annotation

Associated genes (1):
- csa-1 (WD_REPEATS_REGION domain-containing protein): implicated via orthology, IEA based on ERCC8 (Hsa)
